Transcription factor: Crtc2 (CREB regulated transcription coactivator 2)
Species: Mus musculus
Database: TransmiR v3, ChIP-seq

Level 1: binding at a predicted promoter (96):
- mmu-mir-101a
- mmu-mir-101c
- mmu-mir-106b
- mmu-mir-1188
- mmu-mir-1191a
- mmu-mir-12180
- mmu-mir-12185
- mmu-mir-12191
- mmu-mir-12192
- mmu-mir-12193
- mmu-mir-12195
- mmu-mir-12196
- mmu-mir-12197
- mmu-mir-12201
- mmu-mir-12202
- mmu-mir-1231
- mmu-mir-126a
- mmu-mir-128-1
- mmu-mir-129-2
- mmu-mir-130c
- mmu-mir-138-2
- mmu-mir-146b
- mmu-mir-17
- mmu-mir-1893
- mmu-mir-18a
- mmu-mir-1941
- mmu-mir-1945
- mmu-mir-1946b
- mmu-mir-196a-1
- mmu-mir-1970b
- mmu-mir-1970c
- mmu-mir-19a
- mmu-mir-19b-1
- mmu-mir-204
- mmu-mir-20a
- mmu-mir-219a-1
- mmu-mir-23b
- mmu-mir-24-1
- mmu-mir-25
- mmu-mir-27b
- mmu-mir-3057
- mmu-mir-3075
- mmu-mir-3083b
- mmu-mir-3089
- mmu-mir-338
- mmu-mir-341
- mmu-mir-3473c
- mmu-mir-3473e
- mmu-mir-350
- mmu-mir-370
- mmu-mir-3964
- mmu-mir-484
- mmu-mir-497b
- mmu-mir-5104b
- mmu-mir-5110
- mmu-mir-5119
- mmu-mir-5135
- mmu-mir-5615-1
- mmu-mir-5620
- mmu-mir-5621
- mmu-mir-5627
- mmu-mir-6236
- mmu-mir-6374
- mmu-mir-6416
- mmu-mir-6539
- mmu-mir-670
- mmu-mir-688
- mmu-mir-6926
- mmu-mir-6927
- mmu-mir-6933
- mmu-mir-6935
- mmu-mir-695
- mmu-mir-6977
- mmu-mir-6989
- mmu-mir-700
- mmu-mir-7005
- mmu-mir-7012
- mmu-mir-7081
- mmu-mir-7085
- mmu-mir-7118
- mmu-mir-7240
- mmu-mir-7653
- mmu-mir-7657
- mmu-mir-7658
- mmu-mir-7671
- mmu-mir-7673
- mmu-mir-7678
- mmu-mir-8091
- mmu-mir-8099-1
- mmu-mir-8105
- mmu-mir-8111
- mmu-mir-8119
- mmu-mir-8120
- mmu-mir-92a-1
- mmu-mir-93
- mmu-mir-9768

Level 2: binding at a promoter supported by high-throughput data (287):
mmu-let-7a-1, mmu-let-7b, mmu-let-7c-2, mmu-let-7d, mmu-let-7e, mmu-let-7f-1, mmu-let-7f-2, mmu-let-7g, mmu-mir-101b, mmu-mir-103-1, mmu-mir-103-2, mmu-mir-1192, mmu-mir-1249, mmu-mir-125a, mmu-mir-129-1, mmu-mir-1291, mmu-mir-1306, mmu-mir-132, mmu-mir-148a, mmu-mir-148b, mmu-mir-15a, mmu-mir-16-1, mmu-mir-1839, mmu-mir-1843b, mmu-mir-186,
mmu-mir-1892, mmu-mir-1894, mmu-mir-1898, mmu-mir-191, mmu-mir-1929, mmu-mir-1930, mmu-mir-1934, mmu-mir-1938, mmu-mir-193a, mmu-mir-1942, mmu-mir-1947, mmu-mir-1949, mmu-mir-1956, mmu-mir-1958, mmu-mir-1960, mmu-mir-1967, mmu-mir-1982, mmu-mir-199a-1, mmu-mir-199a-2, mmu-mir-199b, mmu-mir-1b, mmu-mir-200a, mmu-mir-200b, mmu-mir-207, mmu-mir-210,
mmu-mir-212, mmu-mir-2139, mmu-mir-214, mmu-mir-219b, mmu-mir-219c, mmu-mir-21a, mmu-mir-22, mmu-mir-26a-2, mmu-mir-26b, mmu-mir-2861, mmu-mir-28a, mmu-mir-29b-2, mmu-mir-29c, mmu-mir-301a, mmu-mir-3060, mmu-mir-3061, mmu-mir-3064, mmu-mir-3066, mmu-mir-3069, mmu-mir-3077, mmu-mir-3082, mmu-mir-3084-1, mmu-mir-3084-2, mmu-mir-3091, mmu-mir-3094,
mmu-mir-3097, mmu-mir-30a, mmu-mir-30c-1, mmu-mir-30c-2, mmu-mir-30d, mmu-mir-30e, mmu-mir-31, mmu-mir-3101, mmu-mir-3112, mmu-mir-3113, mmu-mir-3154, mmu-mir-320, mmu-mir-33, mmu-mir-331, mmu-mir-339, mmu-mir-340, mmu-mir-345, mmu-mir-3473a, mmu-mir-3473d, mmu-mir-3473f, mmu-mir-3473g, mmu-mir-3474, mmu-mir-3535, mmu-mir-3569, mmu-mir-3572,
mmu-mir-3618, mmu-mir-3960, mmu-mir-423, mmu-mir-425, mmu-mir-429, mmu-mir-491, mmu-mir-5106, mmu-mir-5113, mmu-mir-5116, mmu-mir-5121, mmu-mir-5122, mmu-mir-5123, mmu-mir-5124a, mmu-mir-5125, mmu-mir-5128, mmu-mir-5130, mmu-mir-5131, mmu-mir-5133, mmu-mir-546, mmu-mir-5618, mmu-mir-5619, mmu-mir-5623, mmu-mir-5709, mmu-mir-6371, mmu-mir-6387,
mmu-mir-6391, mmu-mir-6392, mmu-mir-6398, mmu-mir-6399, mmu-mir-6403, mmu-mir-6407, mmu-mir-6418, mmu-mir-6516, mmu-mir-6541, mmu-mir-664, mmu-mir-6769b, mmu-mir-677, mmu-mir-686, mmu-mir-687, mmu-mir-6897, mmu-mir-6898, mmu-mir-6900, mmu-mir-6904, mmu-mir-6905, mmu-mir-6907, mmu-mir-6908, mmu-mir-6910, mmu-mir-6911, mmu-mir-6912, mmu-mir-6913,
mmu-mir-6916, mmu-mir-692-1, mmu-mir-6920, mmu-mir-6921, mmu-mir-6922, mmu-mir-6925, mmu-mir-6928, mmu-mir-6929, mmu-mir-693, mmu-mir-6930, mmu-mir-6931, mmu-mir-6940, mmu-mir-6942, mmu-mir-6943, mmu-mir-6945, mmu-mir-6946, mmu-mir-6948, mmu-mir-6951, mmu-mir-6952, mmu-mir-6954, mmu-mir-6955, mmu-mir-6956, mmu-mir-6958, mmu-mir-6959, mmu-mir-6960,
mmu-mir-6962, mmu-mir-6966, mmu-mir-6967-1, mmu-mir-6967-2, mmu-mir-6968, mmu-mir-6970, mmu-mir-6971, mmu-mir-6972, mmu-mir-6975, mmu-mir-6976, mmu-mir-6978, mmu-mir-6979, mmu-mir-6984, mmu-mir-6986, mmu-mir-6987, mmu-mir-6988, mmu-mir-6990, mmu-mir-6992, mmu-mir-6994, mmu-mir-6997, mmu-mir-6998, mmu-mir-6999, mmu-mir-7000, mmu-mir-7001, mmu-mir-7009,
mmu-mir-7013, mmu-mir-7016, mmu-mir-7021, mmu-mir-7022, mmu-mir-7024, mmu-mir-7026, mmu-mir-7030, mmu-mir-7031, mmu-mir-7033, mmu-mir-7034, mmu-mir-7036a, mmu-mir-7036b, mmu-mir-7037, mmu-mir-704, mmu-mir-7041, mmu-mir-7042, mmu-mir-7046, mmu-mir-705, mmu-mir-7052, mmu-mir-7053, mmu-mir-7054, mmu-mir-706, mmu-mir-7060, mmu-mir-7061, mmu-mir-7063,
mmu-mir-7065, mmu-mir-7067, mmu-mir-7068, mmu-mir-707, mmu-mir-7074, mmu-mir-7075, mmu-mir-7077, mmu-mir-7078, mmu-mir-7079, mmu-mir-7082, mmu-mir-7087, mmu-mir-7089, mmu-mir-709, mmu-mir-7090, mmu-mir-7092, mmu-mir-7115, mmu-mir-7116, mmu-mir-719, mmu-mir-7212, mmu-mir-7219, mmu-mir-7225, mmu-mir-7227, mmu-mir-7236, mmu-mir-7237, mmu-mir-744,
mmu-mir-7578, mmu-mir-761, mmu-mir-7646, mmu-mir-7647, mmu-mir-7650, mmu-mir-7651, mmu-mir-7652, mmu-mir-7655, mmu-mir-7661, mmu-mir-7663, mmu-mir-7665, mmu-mir-7669, mmu-mir-7670, mmu-mir-7672, mmu-mir-7674, mmu-mir-7675, mmu-mir-7682, mmu-mir-7a-1, mmu-mir-8092, mmu-mir-8093, mmu-mir-8094, mmu-mir-8097, mmu-mir-8098, mmu-mir-8101, mmu-mir-8102,
mmu-mir-8104, mmu-mir-8106, mmu-mir-8107, mmu-mir-8108, mmu-mir-8112, mmu-mir-8114, mmu-mir-8118, mmu-mir-872, mmu-mir-877, mmu-mir-9769, mmu-mir-98, mmu-mir-99b
